# positive regulation of aorta morphogenesis (GO:1903849)

Organism: Rattus norvegicus
Source: miEAA, GO Annotations indirect mature

microRNAs (2):
rno-miR-34a-5p, rno-miR-34a-3p
